# Plasma Cell Neoplasm

Organism: Homo sapiens
Source: DisGeNET, all sources
Class: Neoplastic Process

Score below 0.1, mostly text-mined (46):
- IL6 (interleukin 6)
- CCND1 (cyclin D1)
- PTPRC (protein tyrosine phosphatase receptor type C)
- BCL10 (BCL10 immune signaling adaptor)
- BCL2L1 (BCL2 like 1)
- CD19 (CD19 molecule)
- MS4A1 (membrane spanning 4-domains A1)
- GATA1 (GATA binding protein 1)
- MYC (MYC proto-oncogene, bHLH transcription factor)
- NCAM1 (neural cell adhesion molecule 1)
- MYOM2 (myomesin 2)
- KRT20 (keratin 20)
- ALK (ALK receptor tyrosine kinase)
- TNFRSF17 (TNF receptor superfamily member 17)
- BRAF (B-Raf proto-oncogene, serine/threonine kinase)
- CD38 (CD38 molecule)
- CD40 (CD40 molecule)
- CD79A (CD79a molecule)
- CDKN2A (cyclin dependent kinase inhibitor 2A)
- CSF3 (colony stimulating factor 3)
- DAPK1 (death associated protein kinase 1)
- DCC (DCC netrin 1 receptor)
- FGFR3 (fibroblast growth factor receptor 3)
- FLT4 (fms related receptor tyrosine kinase 4)
- HRAS (HRas proto-oncogene, GTPase)
- HTC2 (hypertrichosis 2 (generalized, congenital))
- IGF1 (insulin like growth factor 1)
- IGH (immunoglobulin heavy locus)
- IL4 (interleukin 4)
- CXCL8 (C-X-C motif chemokine ligand 8)
- KIT (KIT proto-oncogene, receptor tyrosine kinase)
- LPL (lipoprotein lipase)
- MBD1 (methyl-CpG binding domain protein 1)
- MET (MET proto-oncogene, receptor tyrosine kinase)
- CD99 (CD99 molecule (Xg blood group))
- PCM1 (pericentriolar material 1)
- PIGA (phosphatidylinositol glycan anchor biosynthesis class A)
- PTEN (phosphatase and tensin homolog)
- TP53 (tumor protein p53)
- XBP1 (X-box binding protein 1)
- PKD2L1 (polycystin 2 like 1, transient receptor potential cation channel)
- NAPSA (napsin A aspartic peptidase)
- SETBP1 (SET binding protein 1)
- LDLRAP1 (low density lipoprotein receptor adaptor protein 1)
- FOXP1 (forkhead box P1)
- BHLHA15 (basic helix-loop-helix family member a15)

UMLS: C1959632
